abnormal immunoglobulin level
Homo sapiens, Harmonizome dataset GWASdb SNP-Phenotype Associations

An abnormal deviation from normal levels of immunoglobulins in blood. (Human Phenotype Ontology, HP_0010701)

Link: http://jjwanglab.org/gwasdb/gwasdb2/gwasdb2/go_trait/HP:0010701
Set type: phenotype
Association: gene-phenotype associations by manual GWAS curation
Measurement: genetic association by data aggregation from genome-wide association and other genetic association studies

Genes (344):
ST6GAL1, HLA-DQA1, FCER1A, MGAT3, IL13, SMARCB1, TNFRSF13B, STAT6, ACKR1, B4GALT1, ABCF2, IFIH1, KMT5B, TNFSF13, BACH2, LAMB1, HLA-DQB2, SLC38A10, RAD50, RECK, CACNA1I, IL4R, SEPHS1, FXR2, LINC00299,
ALDH1L2, CLEC16A, SNORD48, MX1, RYR2, LRRTM4, CEP131, PLCG2, EGF, ITGB3, SENP3, FOXP2, SNTG1, ARMC3, RELL1, HLA-A, LRP1, RALGAPA2, CLRN1-AS1, HLA-DPA1, AAA1, ZBTB39, IL2, TRIM5, ITGA11,
EPAS1, KCNIP4, VAV2, SGCZ, STAB2, WWP2, ARID5B, ELL2, TMEM132D, CACNB1, SLIT1, COL19A1, DGKZ, GLI3, LPP, CPNE8, SLC22A5, SHISA6, IGF2BP3, EPS15, LOC286190, SMYD2, SBF1, SMYD1, LOC729911,
EPB41L2, CCDC40, PARVB, UBE2R2, COL26A1, TRIM6, CTIF, DNAH5, CNTNAP5, EYS, POU6F2, PRKG1, PTPRT, SKI, MDC1, SORBS1, RTCB, LINC00469, ANGPT1, NCK2, EIF2B4, GFRA1, ELMO1, LINGO2, REC114,
ZNF423, CDK18, LBR, SKIC2, LOC100505940, NRG3, CHD2, ABI3, PLD5, ETV6, AGR2, JAKMIP1, TOPAZ1, AUTS2, CDH13, NFASC, LRRC4C, ABL2, FRY, SCUBE1, CNTN1, LBP, PDSS2, ANO2, PRKN,
SLC26A3, CSMD1, ZNF804B, CYFIP2, ACO1, FMNL2, SUCLG2, NSMAF, PIK3AP1, GPM6A, DYRK1A, SLC8A3, TMEM182, CARINH, FAS, USH2A, FOXP1, LOC100132735, MAGI1, MPRIP, CNN1, MDGA2, GRM3, MTSS1, ROBO2,
EFCAB6, CEP170B, DNAH10, SYT9, BEND7, DNAL4, ABCB9, GPR158, ABCC6, TAF3, CACNA1E, PTGER3, SIK2, ATF6, TTLL2, TENT2, IGFBP7, TEK, HRH1, TMEM255B, LOC643962, CNTNAP2, DNASE2B, DNER, TBC1D14,
PROX2, SYNGR1, LOC100132731, HUNK, PRKD1, CADPS, MON2, PTGFR, PTPRR, PRICKLE2, LRP1B, PLCH1, RAB3C, BORCS8-MEF2B, MEGF10, DOCK2, VPS13C, UMODL1, EMC9, PNOC, UBAP2, HLA-H, POLR1HASP, HLA-DPB1, SLC19A4P,
HLA-J, HDAC4, CASR, NRCAM, HSF2BP, HLA-DQB1, MSI2, TBC1D1, DOT1L, MICA, TBC1D31, PCDH15, CD86, CARD14, MAK, TRIM26, IL40, LAMC3, NRP1, PPP2R2B, PPP2R1B, CDH11, FMN2, GABRR2, CSTA,
RFC3, LOC440600, MTCL1, ITGB2, SHROOM3, CNTN4, MYH13, MAP2, EDAR, FAM162A, FAXC, ECT2L, IRF8, HCG9, TMPRSS7, DRD2, CDK6, TIMMDC1, CD80, C15orf40, GSK3B, LVRN, KCNIP1, OR10J1, RELN,
ASTL, ST6GALNAC3, GDE1, RORA, ETV5, PARP9, PTPDC1, CFTR, KIF26B, RAC2, ADGRB1, PTPRG, AHI1, P2RX7, ARHGAP31, TRIM31, SRL, PLCB1, SETBP1, CADM3, CELF1, FGGY, GRM5, SORCS2, MAP6D1,
OSBPL10, ZNF622, KPNA1, UBE2Q1, ABCG1, MTARC1, TK1, RYR3, LRP6, PDE4D, MYO18B, FOXN3, DACH2, RAB11FIP4, ZNF185, PHACTR2, CAMKMT, DNMBP, ARHGAP30, GLIS3, RHBG, CD46, FAM167A, CCDC50, COPS9,
GUCD1, C1orf87, CNTN6, NCAM1, ARHGAP21, PDE1A, DCUN1D1, CDC50CP, GREM2, CHD6, LOC646736, GXYLT1, ELL, NUB1, TACR1, RSU1, SULF2, TPRG1, MAGI2, TECR, DYSF, SORBS2, NKAIN2, APCDD1L, FBLN1,
CHODL, TULP4, MRPL53, CLHC1, MOGS, B3GLCT, PCLO, RRP1B, NALCN, MYO5C, KCTD14, LPCAT1, CDH23, RAD51B, IYD, MUC22, BTBD8, CHN2, LINC00547
